Organism: Mus musculus
Source: miEAA, NPInter mature

microRNAs (10):
mmu-miR-374b-3p, mmu-miR-30a-3p, mmu-miR-30d-5p, mmu-miR-30e-3p, mmu-miR-384-3p, mmu-miR-30b-3p, mmu-miR-369-3p, mmu-miR-188-3p, mmu-miR-7061-3p, mmu-miR-30c-2-3p

microRNA set: Srsf7
